ribose phosphate metabolic process
Candida albicans SC5314, Gene Ontology annotations

The chemical reactions and pathways involving ribose phosphate, any phosphorylated ribose sugar.

Identifier: GO:0019693
Synonyms: ribose phosphate metabolism
Parent terms: is a organophosphate metabolic process; is a carbohydrate derivative metabolic process
Child terms with annotated genes: ribonucleotide metabolic process (66); ribose phosphate biosynthetic process (47); 5-phosphoribose 1-diphosphate metabolic process (4)
Aspect: biological process
Evidence codes: IBA biological aspect of ancestor

Genes annotated directly (1):
- YSA1 (ADP-ribose diphosphatase): involved in, IBA

Further genes annotated to more specific terms (72):
CAALFM_C207790CA, ATP17, PGK1, CAALFM_C406230CA, CDC19, ADE6, GLK1, PFK2, URA3, CAALFM_C207420WA, CAALFM_C401820CA, CAALFM_C203360WA, TFP1, ADK1, ATP9, ENO1, CAALFM_C500260WA, VMA2, QCR10, PDE1, GPM1, PRS1, TDH3, ATP1, PGI1,
ADE17, IMH3, CAALFM_C603130WA, STF2, ADE8, TPI1, CAALFM_C204340CA, RNR21, ATP4, ATP3, ADE2, CAALFM_CR03740CA, ADE1, URA6, ATP8, GUA1, RNR1, ATP7, ATP20, ATP6, GLK4, CAALFM_C700060CA, FMP28, ATP16, FBA1,
ATP2, ADE5,7, HXK1, PRS5, CAALFM_C502220CA, CYR1, PFK1, HXK2, ATP18, APT1, GPM2, ATP14, ATP5, URA7, GND1, YNK1, ATP19, ADE12, URA1, CAALFM_C203210WA, ADE13, HPT1
